dumping syndrome
Homo sapiens, Harmonizome dataset DISEASES Text-mining Gene-Disease Association Evidence Scores

Set type: disease
Association: gene-disease associations from automated text-mining of biomedical literature
Measurement: association by text-mining

Genes (24):
NTS, SST, MLN, INS, GIP, GCG, PYY, GAST, VIP, KNG1, PPY, FOXD3, GYPA, CBLIF, IFT122, NPPA, ALB, TAC1, ATP12A, ATP4A, GHRL, TEF, DDC, LRRC4C
